Organism: Homo sapiens
Source: Harmonizome dataset Pathway Commons Protein-Protein Interactions
Set type: interacting protein
Association: protein-protein associations from low-throughput or high-throughput protein-protein interaction data
Measurement: association by data aggregation

Genes (1827):
MRPS6, SF3B1, POLR3D, PAXBP1, FERMT3, SUGT1, COPB1, RBMXL2, UNC80, RPL37A, SRPX, CSNK2A2, MYL4, LSM5, CELF2, PUF60, NIPSNAP1, EHMT1, SRPRA, CNOT1, CDC73, SNRPD1, RAB8B, FN1, TUBB3,
SMC1A, RPL6, DDX21, PPP1CA, PA2G4, NAA15, VASP, IFIT2, SNRPC, RBM42, H2BC13, CCT2, ARPC3, NCDN, CBS, KRT18, PTGES3, F8, RPL7, MOGS, SMARCA4, MPP2, FAF1, RPN2, FLNC,
GULP1, ELP1, SNRPD2, DUS3L, DNAJA2, RRP1, GTF3C1, UTP14A, AAMP, MTA3, MZT2B, PSMA7, MRPS18B, RPS6KA3, ECT2, FLG2, DNM1L, MAPK14, CRNKL1, PLEC, HSPA12A, DIAPH1, MRE11, ACTR3, SRSF6,
RBBP5, MCCC2, RPS14, ARCN1, RBM28, BAG2, HSPH1, DDX27, MELK, PUS7, NUP88, MED12L, COPB2, CNOT10, PRCC, PNN, PRPH, DDX5, AP2M1, HOXA9, RPL35A, RNF32-DT, CCT4, FIS1, APEX1,
PICALM, CAMKK2, MSH2, ACTA2, RANBP6, NELFB, XPO5, RARS1, CHTOP, DARS1, GPC6, HOMER3, THAP1, SLC1A3, CNN3, RNF17, ACLY, DOK1, TXN, USP15, HDAC1, RRBP1, EXOSC3, SEC23B, HNRNPC,
RPS19, MYL6, IFIT1, SDHB, GANAB, HSPA4L, ARL2, TUBA1C, TPI1, TRMT6, MRPL9, G6PD, PPP1R10, THOC6, MARK1, RPS8, USP10, ME2, DAB2, CCDC12, TRMT112, KTN1, HEXIM2, KARS1, SMARCC2,
IGHG2, TNK2, CDK3, HSPB1, PURA, PSMC4, RAB11FIP5, CAMSAP3, STK33, AGBL1, MCCC1, NOLC1, PSMA5, LANCL1, PDLIM5, UBE2N, PTBP2, NMT1, SAR1A, HNRNPA1, FANCD2, GDI2, DGAT2L7P, USP24, RPS15A,
APOBEC3C, DSG4, SF3B2, MCM3, CRTAP, NUDT21, ATG16L1, FERMT1, PRPF19, LRWD1, DHX35, EXOC5, AGO1, API5, SDHA, IGF2R, PPFIA1, CORO1B, TMC1, STAT3, NUP155, GALE, NIF3L1, COA5, HTATSF1,
UPF2, YWHAQ, HLTF, GTF2I, GPS2, HSPA5, HDAC6, BCAP31, IGHM, HSPA1L, ROCK2, SNRNP35, RBM10, SHC1, FASTKD2, AAR2, GEMIN2, TOP2B, PPP2R2B, EEF1G, ARHGEF2, FNIP1, ALB, SSB, ALDOA,
KRT76, DNAAF4, IQCB1, ATP5F1D, LYAR, PRKAB2, EHD1, UTRN, CLTCL1, RPL22, PES1, HMGB3, HNF4A, H4C6, JUP, APOB, BRD8, TBK1, COMT, DOK7, EXOSC10, TMED10, PRKAG1, RBM45, RAP2B,
GMDS, USO1, SNRNP70, PRKCI, GATAD2A, HNRNPM, ELF2, PRKAB1, CEP55, RPL27, XPNPEP3, RACK1, EIF3F, SLC25A13, PCMT1, TSN, MATR3, LENG1, MAD1L1, ORC2, ITGB4, SMC3, S100A7, MRPS31, CDC23,
HSPA8, SPTBN1, RPS12, NUDT16L1, NXF1, RER1, PKM, ACTR1A, C9orf78, PEG10, ISY1, RBMX, STK24, NOC3L, GTPBP10, NOP10, ACTBL2, GNL3L, RPS17, WDR48, CUL5, ACTB, POF1B, CALR, YWHAB,
HSPD1, NOP16, TARS1, ANAPC1, RAE1, TPM3, GRB2, SEC24C, APOBEC3B, KYAT3, PCNA, HNRNPH1, PSMC5, SRSF11, ANXA7, PRKAA1, DDX1, SIPA1, GAPDH, UBAP2L, SIN3A, HMGB1, MRPS34, TIA1, SYMPK,
GPATCH11, GTF3C2, KRT27, KPNA6, TUBA1B, PRKAR2A, NCBP1, PSPC1, PRPF8, AKAP8, VPS35, ANAPC7, AHCY, AAAS, TNRC6B, DNAJA1, SACK1H, EPB41, PSMG1, EFTUD2, POLR1C, EIF5B, RPS6KB2, TFPI, NUP50,
MYO1B, NQO2, IPO7, SFI1, BAG6, KRT16, RPL23A, ARL1, DRG1, INTS1, TUBB2A, HNRNPUL2, PPP3CB, DKC1, ANLN, RPL13, RCOR1, TENM3, RAB23, SSR4, SRSF5, PSMD11, TSR2, PIM1, EIF2AK2,
RAC1, ACOX1, IER3IP1, SRP14, PRKAA2, FLCN, PCNT, IGF2BP1, CLNS1A, DYNC1I2, INTS8, CARM1, SERPINB2, RPTN, TMOD3, NDUFV2, TRIM41, GSTP1, ABL1, RPS18, MCM5, GAK, COL1A1, SOX15, MAP2K4,
RPL26L1, LARP7, USP7, THRAP3, LSM2, NUF2, EWSR1, NUP37, SND1, RPL31, HSDL2, CTSA, PPP2R1A, RBM15B, RSU1, CCT6A, HSP90AB1, PDCD6, TRMT2A, CDK4, PPIH, TFCP2, SEH1L, ATP5F1A, EHD4,
BZW2, NUDC, H2AC4, FARSB, ALDH9A1, RPS9, COPG2, IDS, SMARCD1, ACTN4, ENAH, POM121, PSMC2, RPL28, NEDD4, AARS1, CHCHD1, KRT85, ACTN1, CPNE1, HMGA1, LDHA, ZC3HC1, RPS7, WRNIP1,
LGALS3BP, SNW1, GYS1, LRRC15, SEC61B, AFG2A, HYOU1, KRT5, ARG1, VAT1, PSME3, DNAJC7, TFAM, F7, PAFAH1B2, PUS1, PHF5A, WDR62, NUFIP1, QPCT, TK1, RANGAP1, CNN2, LGMN, HAT1,
VCL, KPNB1, SRSF2, NAPG, NBR1, NCOR1, HRNR, PCBP2, RAVER1, SURF4, ZNF510, TEFM, PAK4, ANXA2, PRP4K, RPS6KA1, CCDC86, RPS26, CHD8, DOCK8, PRMT1, EXOSC1, PRKAG2, CPSF6, NOP9,
DDX19A, RBBP4, PEF1, RBM14, SREK1, NSF, RPA1, VPS28, SPATS2L, FLOT2, ZNF768, TNIK, RTCB, HERC2, STXBP3, MAP1LC3B, PSMB3, TUBB, DYNLL2, NCAPD3, ITGA5, POLR2C, H2AC1, NUP160, ILF2,
TRAP1, RBM4, TRMT61A, HOMER1, RBM4B, DHX38, ATP1A2, EIF3D, DIDO1, ADNP, DDX39A, SNAP29, PRRC2C, MSH6, KHSRP, YTHDF2, SMARCB1, GUCY2F, GABARAPL1, MAPK8, NOP58, RPL7A, SETX, AGL, TCP1,
VARS2, MYH10, RPS10, PTBP3, ECD, MRM1, SMN2, TRIM33, PHB1, GLRX3, DDX55, CUL4B, MAP3K11, LARS1, DDX56, TNPO1, FAM91A1, SMNDC1, GPKOW, GMPPA, TNPO2, UBE2S, TUBB6, PDCD7, CDC5L,
FSCN1, DYNC1LI1, C1orf35, GNL3, UBL4A, TFG, SRP68, STAB1, CKB, STOM, KRT2, ZBTB7C, MED16, PDCD10, NELFA, RPL32, NARS1, PARP1, HSPA7, PRKCZ, AIFM1, MARS1, PRC1, GRPEL1, RPS11,
SRSF4, RO60, SET, SNRNP40, POFUT2, LUC7L2, RPS15, HRAS, AZGP1, PKN2, CNOT12, RPL38, TSR1, MRPL48, CNP, IDI1, DIMT1, DHX15, ETV6, ZC3H11A, AGRN, CHEK1, ZNF638, GEMIN4, EHHADH,
ARF1, XRCC6, ANXA11, ALDOC, MED4, PRMT5, HELLS, CLASP1, AURKA, PABPC4, ZNHIT6, PRDX4, KRT8, KRT33B, HNRNPA3, SIK2, TUBGCP3, NOP14, KRT7, TERF2, ZFP91, WRAP53, TJP2, KIF11, RPL7L1,
IGKV1-5, RAB7A, ALDH3A2, DOCK5, FOXK1, RPLP0, FTSJ3, IL7R, LSM4, DSP, YBX3, BCL7C, ABCF3, SPTAN1, HADHA, GLO1, SRRM2, SEPTIN2, DUT, SMARCE1, GIPC1, KRT17, CPT1A, AURKB, RAP1B,
VTN, ESYT1, MARCKS, SIK3, MRPS12, HSPE1, CSDE1, ATP5PD, DDX18, ELAVL1, KIDINS220, SART1, FANCI, MED12, TTC27, TBC1D15, MTAP, DTYMK, NOC4L, SNU13, NKRF, COXFA4, HSPG2, GPRC5A, MACF1,
EIF3C, EIF3A, NDUFA5, KRT6B, CHLSN, PGD, SEC61A1, NOP53, CIRBP, SEC24A, ARHGEF1, ENO1, H1-5, RSL1D1, UBE2M, PLK1, IFIT1B, PSMD3, WDR43, MRPS11, PYCR3, MARK2, IPO5, GNAS, ECH1,
SRP19, EIF4A2, PHB2, YTHDC2, POLRMT, HSD17B10, POLR3E, NFKB1, SMARCA5, DDX54, KHDRBS1, DHX36, ACTR2, FEN1, ST13, MAP7, CKAP4, AMPD1, TANC2, EXOSC2, ASF1A, TGS1, SERPINB12, ANK2, DDX3X,
GTPBP4, MYH9, PINX1, TJP1, CLTB, SF3A2, HSD17B4, SNRNP200, SCYL2, HSPA6, NF1, COX5B, RPL12, MRPS16, SNX12, FYCO1, CDK2, KRT10, SLC25A3, RPL34, PSMA6, NEK9, TARDBP, SLC25A6, PRDX2,
MRPS35, DLST, VPS33A, SFPQ, TIAL1, RACGAP1, MTHFD1, TGM1, PPIL1, CLINT1, TUBA3C, SERPINE1, NUP133, CUL3, PCCA, CHERP, NAP1L1, EPRS1, RPS3, NONO, CDC27, DHX16, BROX, RPS23, KANK2,
DSG1, HNRNPUL1, SACK1D, ACOT8, ATP5F1B, WDR11, PFKP, ATP5MG, SSBP1, PDCD5, RAC3, U2SURP, PGK1, ZNF326, DDB1, KRT3, ASH2L, DDRGK1, STRBP, COPG1, HMMR, SRP54, MTHFD1L, KIF4A, STIP1,
EZR, SF1, RPL17, FLG, SERPINB3, UCHL5, IRS4, MTDH, LARP4, TAGLN2, COA6, UNC45A, RPL10A, PECR, MTREX, EIF4A1, ZMAT5, EIF5A2, PKN1, CCDC124, TGM3, TNFAIP2, FHOD1, VPS33B, FOXK2,
U2AF2, ALDH1B1, OXSR1, MRPS9, SMC4, NUP205, MET, RASSF1, CAPRIN1, EPS15, YAE1, AP2A2, S100A8, PIP4K2A, HEY1, HLA-B, CDK2AP1, KPNA2, CAVIN1, TSG101, NACC1, TRIM28, S100A11, KRT75, MDH2,
PFN1, AKR1C1, PSMC3, RAB5C, GEMIN6, PSTPIP2, MAT2A, ALYREF, QARS, G3BP1, RPRD1A, GART, PRKCB, GABARAPL2, EXOSC9, MYBBP1A, PDXK, MDN1, HDAC2, NCOA5, DDX42, RPL24, RPL3, RPN1, RBFOX2,
GLA, POLR3A, HADHB, CALML5, PRPF31, MICU1, SRSF1, TUBB4B, KLHL12, SRRM1, SPR, AFDN, FASN, CALCOCO2, HSPA4, RPS13, SF3A1, NAPA, TPX2, AP2A1, WDFY3, BAZ1A, EBNA1BP2, CWF19L1, IARS1,
MAP1A, EGFR, RBM3, PWP1, DDX39B, LRPPRC, SF3B5, SNRPG, LUC7L3, BRD7, TOX4, NCAPD2, PRDX6, RNPS1, RBM12B, DEPDC7, KRT6A, NOP2, SRSF7, GARS1, EIF3K, CUL4A, PNPLA6, WDR5, MRPL12,
MVP, RFC3, YIPF1, LRRC1, RNH1, NUP188, RIF1, WDR33, SLIRP, NIBAN2, GTF3C5, YWHAH, OAT, DHRS2, KLF16, HNRNPR, MRPS2, RAB35, VDAC2, RPL27A, NECAP2, EPS8L2, PFKL, ATG7, CUL2,
CPSF1, NUP214, DCUN1D1, HS2ST1, MTFMT, HNRNPAB, MAP2K7, CCDC97, H2AZ2, EXOC7, RFC2, GSTO1, GPI, PSMD2, RPS28, MCM6, CAMK2D, HNRNPDL, NUP42, EIF2S3, GEMIN7, VPS51, BUB3, OLA1, DAP3,
CWC15, HNRNPA0, WDR41, NAA38, SCAF8, BUB1B, TNK1, PLRG1, ACOT13, SF3A3, LAS1L, GOLGA2, PSMD13, HEXIM1, DDX24, KRT19, EXOC4, MED30, KRT6C, SSRP1, CPAP, SYK, ALDH2, ANXA4, HKDC1,
FXR1, RUVBL1, FIP1L1, PAICS, RPS29, CSTB, MAP7D1, IPO4, HSP90AA1, KCTD12, EXOSC4, NSMAF, RPS5, PRPF6, H2BC11, DNAJC9, XPO1, CLIC5, MAP1B, SART3, SLC25A5, HIKESHI, YWHAG, ARID1A, PRPF38B,
FER, PRPF39, PSMD1, RAB11B, CAND1, SMCHD1, DPF2, SYNCRIP, CSE1L, EIF5, TTC33, COL8A1, RPLP2, ECPAS, RPS16, IK, MSX1, GM2A, POP1, RAB39A, HIC2, PDIA6, YKT6, GFAP, LRBA,
H2BC21, PABPN1, ZC3HAV1L, WDR18, ZC3H4, DOCK7, HIRA, ARF6, LSM12, SAAL1, MYCBP2, ATG4A, DHX57, NUMA1, CAVIN3, RAB1A, GEMIN5, RPL5, CCDC59, SNX2, SMARCC1, RPL21, RPS6, DBR1, RPS20,
MTA2, ABT1, CCT3, TF, C1QBP, KEAP1, ARGLU1, LRRC47, DDX46, DDX23, RPL14, RPS3A, ATP5PO, SEPTIN9, IQGAP1, CDKN2AIP, SFN, H1-0, FTO, PIP, HNRNPF, MRPS7, KPNA1, RFX1, AIMP1,
ACAT1, FDFT1, NEK1, GPC4, ACACA, RPL23, HSP90B1, NUP62, TRIP13, ACADM, H2BC12L, IMP3, RFX5, ESYT2, DDOST, RAB33B, H3-3A, DDX50, ACTL6A, UBN1, BCL2L2-PABPN1, SNRPD3, PELP1, DMAP1, ARL8B,
TKT, SMARCAD1, CPSF2, PYGL, PSMC1, SKIC8, HNRNPH3, ESS2, RPL11, PAIP2, CCNB1, EXOSC5, PSMB2, LMNA, ERCC1, CDC16, P3H1, ABCF1, RPA2, SERBP1, ATP5F1C, C8orf33, RPL36, EIF2D, VPS26A,
SNX3, CAPN2, CAMK2G, TIMM50, SQSTM1, SNRPA, KCNH2, CD2BP2, CHD1L, PRPS2, SKA3, TFB2M, TGM2, SLK, MRPS22, TMEM160, GOLGB1, POLR2B, RPF2, EPPK1, RPS4Y1, MMP2, SCRIB, NEFM, LARP1,
CDC20, GYG1, GTSE1, MSANTD4, ASPH, ZRSR2, SAMHD1, RPL18, PACS1, NIP7, CSNK2B, MYL12A, PARVA, MARK4, EIF3I, SRPRB, RDX, FUS, KRT80, PDIA3, AP3B1, FAM120A, TP53, POLR2I, H1-2,
RSRC1, ZNF787, EIF3B, BEND5, EPN1, ANP32B, SRSF3, DBT, CAPZB, IRGQ, KNL1, NFKB2, PFN2, RXRB, MRPS14, ATAD3A, RANBP2, SERPINB4, HNRNPA2B1, SUPT5H, HIP1R, EIF4A3, BRIX1, KRT24, ULK3,
RFC4, EIF3L, ARRB1, BTAF1, FUBP3, MRPS28, UFL1, RBM39, TUBGCP2, LGALS7B, NDUFS3, PTCD3, RBBP7, WDR77, MRPS23, HEBP1, GSDME, PPP2CA, SF3B4, PPP1CC, U2AF1, NHP2, MED8, TSLIG3B, TTN,
TMEM109, NME1, BAG4, LRRC40, CNOT3, PCBD1, STK10, RTCA, RNF130, SMU1, UTP3, TNRC6C, DDX17, NAP1L4, DLD, GSN, ATP1A1, TANK, DHX30, HNRNPD, IQSEC1, H1-1, VPS36, EML4, PHGDH,
SHROOM3, PSMG2, AGO2, ERCC6L, DSC2, TOE1, SNAPC4, USP39, RPL4, PRPF4, MOV10, KRT78, SNRPF, DDX19B, P4HB, NBN, GAR1, CTNND1, ZFR, TRMT1L, CPSF7, NDUFA9, MSN, ITGAV, CSTA,
RPL35, UBA52, KRT82, ERH, POLR2A, RPL19, RPL18A, TSSC4, NUP43, DLAT, RBM17, TRIM21, PLS3, EXOSC6, UBC, IPO9, RPS4X, COPS5, PRDX1, RBM7, NUP54, RNMT, FLOT1, SNRNP27, ILK,
TOPBP1, GUF1, EIF2S1, ZC3H15, SNRNP25, ENO2, HDLBP, TRRAP, XRCC5, FAU, COPA, SPEN, TECR, HNRNPLL, SUMO1, CDC42, PGAM2, GABARAP, SENP3, KRT15, LMO7, PPIE, EMG1, URB1, NUP153,
KLB, TEX10, RAD18, COIL, EIF4G2, MAP1LC3A, CDK9, KRT13, AP2B1, EIF2B4, RPL8, EDC4, THOC2, DNAJC10, EIF3E, KIF2C, IKBKE, RPS6KA6, LETM2, BUB1, FAR1, RBM34, AAK1, BCLAF1, YWHAE,
EPDR1, RFC5, RAB3GAP2, CANX, YBX1, KRT73, ZNHIT2, SRRT, TTLL12, CHD4, NUP210, BET1, TP53BP1, SRP72, EEF1B2, HUWE1, DHX8, KRT4, RAB15, RALY, NOM1, CAD, PRH2, PARVB, EIF4G1,
GPATCH4, MAPRE1, SUB1, PABPC1, THBS1, DYNC1LI2, FLNA, FARP1, EEF1D, ETF1, PDAP1, EEA1, SUPT16H, SLC25A1, HAUS7, HOXC9, FGFBP1, LGALS1, TUT4, KANSL1, SCAF4, RCBTB1, RPS24, ATP6V1B2, SMAP2,
POLR1A, ERLIN2, RAB10, TRIM45, SNRPB2, CAT, INTS6, IMPDH2, GSTK1, AZI2, RRS1, ITGB1, CLIC2, PSMA2, PLOD3, NCOA7, RPS6KA4, RNPC3, MAZ, DNM2, GTF3C3, NUP93, NME2, TMEM214, RASSF5,
CAP1, BID, PUM1, PKP1, IGF2BP3, IFIT3, SNAP23, TRUB1, DCTN2, DCD, GNB3, TMPO, TUBB1, DHX9, POLD1, LIN7A, RCC2, VIM, CDC40, TPR, TAF5L, EEF2, MAP4, PPM1D, ATP5PB,
EIF6, UMPS, PRKCD, AHNAK, YWHAZ, TUBG1, PSMD12, CKAP5, CCT8, HNRNPU, CARD10, GGH, TTBK2, ANXA1, ATG4B, SLTM, CCNT1, POLR3C, EPB41L3, CSTF3, NAT10, RPLP1, NIPSNAP2, UBE2L3, LIMS1,
POLR1G, CTPS1, SLC3A2, TAF15, RAD50, KRT31, PEG3, CCAR1, TUFM, FBL, NRG1, VAPA, YLPM1, RRP9, XRN2, NOA1, RPS19BP1, DES, LLGL1, ORC3, ARPC4, DSC1, HOXC8, NIPBL, NDC80,
EEF1A1, MYO15B, PRKCA, UBA5, C18orf32, BRD4, SUPV3L1, UPF1, TLN2, PFKM, COPE, DYNLL1, SNRPA1, S100A16, MTPN, TUBGCP4, BZW1, PDHB, DAZAP1, MAP1S, BCAS2, RAN, ITPK1, MRPL13, NSUN5,
EEF1A2, SERPINH1, NUP35, SRI, ZNHIT3, CCT7, MIF, AQR, ZYX, CHAF1A, HBS1L, SHMT1, RBM12, STON2, ANAPC2, AKAP1, ACOT9, KRT9, HSP90AA2P, DPY30, FLYWCH1, HOXB9, SAFB, TRA2A, ARFIP1,
MPP1, FLNB, DDX6, SEC16A, MYL12B, MAP7D2, AGO3, TOP1, HNRNPK, ZW10, NUCLEOLIN, PRPF3, CAPG, NUP58, TUBA4A, PI4KA, RUVBL2, EIF3M, LTV1, CTNNA1, PDLIM7, TRIP11, GRWD1, RTRAF, DNAJB1,
AIMP2, LCP1, ILF3, VSIG8, SEC23A, DDX47, RPL29, RPL30, GCN1, RFC1, PRDX3, TBC1D2B, S100A9, GRSF1, GSK3B, PSMC6, DYNC1H1, PPID, LENG9, TLN1, EIF4B, LUC7L, TIMM44, NOP56, PSMB1,
PTBP1, CSNK2A1, RPL26, CCT5, PELO, RPL10L, PCCB, PKP3, CLIC1, IQGAP2, HSP90AB2P, RPL15, CRKL, CACYBP, CTSD, ZCCHC8, NUDT1, SAFB2, WDR45B, KRT71, MARK3, ESF1, ITGA4, RRP12, KRT35,
LRRC59, SNRPB, INTS3, SGPL1, EIF4H, NUP98, SUMO2, RABAC1, TWF1, STBD1, POLR2E, PSMB5, RPL10, KIF21A, WBP2, PRKDC, ANAPC10, EIF3G, CYP4Z2P, YES1, TFRC, SRSF9, DST, ATG3, PDCD6IP,
HPRT1, EIF3H, IFI16, H1-10, PCBP1, DDX20, BCKDHA, CYP2C8, TBL1XR1, CBR3, SEC22B, RPP30, SEC24B, DDX41, NELFCD, ZC3HAV1, EIF4E, LASP1, KDM1A, HSPA9, GTPBP1, DENND3, RCC1, MKI67, HNRNPL,
LDHB, PDPK1, NSUN2, HP1BP3, LSM14A, PPIA, DNAJC8, KRT1, POP5, SERPINB13, SRP9, TSLIG3A, BACH1, CAPZA1, RBM22, RPL13A, TFIP11, G3BP2, PTRH2, TUBA1A, GSK3A, ZCCHC3, CDSN, SRSF10, CLPB,
CBX3, PGAM5, CUL1, IGF2BP2, CUL9, ERAL1, HNRNPH2, RBM26, MRPS27, PPA1, RPS2, SF3B3, XAB2, RBBP6, H1-3, NELFE, LSM3, BYSL, AP1B1, MCM2, MAGEE2, YEATS4, SYF2, CIZ1, MRTO4,
EIF5A, NUP107, SLC16A1, BRD2, RPSA, GLUD1, BMP2K, ATP6V1G2, QKI, EAPP, FUBP1, HMGB2, ANKFY1, RBM15, TTC9C, GNAI3, DDR1, ZNF207, STK4, PLOD1, NCAPH, CLTC, STAG2, RCN2, CORO1C,
EIF2S2, CPSF3, RPS27, PEBP1, NACA, NDUFA2, STX4, KRT77, HACD3, MPHOSPH10, SSUH2, PC, NUP85, AHSA1, SMC2, HNRNPCL1, EXOC2, STK3, HSPA1B, GMPS, CFL1, KRT14, KBTBD6, STRAP, SNRPN,
RPS25, NPM1

Set: SNRPE
small nuclear ribonucleoprotein polypeptide E.  (NCBI Entrez Gene Database, 6635)
Link: http://www.ncbi.nlm.nih.gov/gene/6635
